Gene list: isoform
Species: Homo sapiens
Database: Harmonizome dataset GeneRIF Biological Term Annotations
Set type: biological term
Association: gene-biological term associations from literature-supported statements describing functions of genes
Measurement: association by literature curation

Genes (964):
A2M, ABCB1, ABCC2, ABCC5, ABCG1, ABCG2, ACAT1, ACE, ACKR2, ACOT8, ACOX1, ACP1, ACP5, ACSBG2, ACTA1, ACTA2, ACTN4, ADAM12, ADAM17, ADARB1, ADCY3, ADCY6, ADCY7, ADCYAP1R1, ADGRE5,
ADIPOQ, ADK, ADORA2B, ADRB1, AGER, AGK, AGO2, AGRN, AGT, AICDA, AIFM1, AK7, AK8, AKR1C1, AKR1C2, AKR1C3, AKT1, AKT2, ALAS2, ALCAM, ALDH1A3, ALG2, ALK, ALPL, AMPD2,
AMPD3, ANK1, ANO1, ANXA1, APBB1, APOA1, APOBEC1, APOC1, APOE, APP, AQP10, AQP4, AR, ARF1, ARF6, ARG2, ARHGAP26, ARHGAP6, ARMS2, ARNT, ARPC5, ARRB1, ARRB2, ASF1B, ATF3,
ATN1, ATP1A1, ATP1A2, ATP1A3, ATP1A4, ATP1B1, ATP2A1, ATP2A2, ATP2A3, ATP2B1, ATP2B2, ATP2B3, ATP2B4, ATP6V0A2, ATP6V0A4, ATXN3, BAALC, BAAT, BACE1, BAG1, BANK1, BARD1, BCAT1, BCAT2, BCL11A,
BCL2, BCL2L1, BCL2L11, BCL2L15, BIK, BIN1, BIRC5, BIRC7, BMP1, BMP2, BMP3, BOK, BRD4, BRF1, BSG, BST2, C1QBP, C1QTNF12, C4BPA, C4BPB, CA2, CA3, CACNA1A, CACNA1H, CACNA1I,
CADM1, CADPS2, CALD1, CALM1, CAMK2A, CAMK2B, CAMK2G, CAPN1, CAPN10, CAPN2, CAPN3, CASK, CASP1, CASP10, CASP2, CASP8, CASP9, CASR, CBX2, CCKBR, CCL14, CCL22, CCN1, CCNC, CCND1,
CCNE1, CCR2, CD1A, CD209, CD276, CD28, CD40LG, CD44, CD58, CD72, CD74, CD9, CD99, CDC25B, CDC25C, CDH1, CDK11A, CDK18, CDKN1A, CDKN2A, CDT1, CEACAM1, CEBPA, CEBPB, CEBPE,
CELF1, CES3, CFLAR, CFTR, CHODL, CIITA, CIZ1, CKB, CLCN3, CLEC2D, CLMP, CLTC, CLTCL1, CLU, CNIH1, CNP, COASY, COL17A1, COL18A1, COL1A1, COL1A2, COMT, COPZ1, COPZ2, CPE,
CR1, CRB2, CRB3, CREBBP, CRP, CRTAC1, CSF1R, CSNK1A1, CSPG4, CSPP1, CSTB, CTAG1B, CTCFL, CTLA4, CTNND1, CTSB, CTSW, CXCL8, CXCR4, CYBB, CYP1A2, CYP2C19, CYP2C9, CYP2D6, CYP3A4,
CYTH2, CYYR1, DCN, DCTN1, DDIT3, DDR1, DDX19B, DEFB105A, DEFB106A, DGKE, DHRS4, DLAT, DLC1, DLG2, DLX4, DMD, DMPK, DMTF1, DNAJB6, DNMT1, DNMT3B, DOK1, DPP4, DPYSL5, DRD2,
DSP, DST, DTNA, DTNBP1, DYSF, ECE1, EDN1, EDNRB, EFNA1, EGF, EGFR, EHF, EIF2B4, EIF4G1, EIF4H, EIF6, ELANE, ELF4, ELN, ENAH, ENG, ENPP2, EPB41, EPM2A, EPO,
EPS15, ERBB2, ERBB4, ERC1, ERC2, ERCC1, ERG, ESR1, ESR2, ESRRG, ETV6, EXOC7, F11, F2, F3, F5, FADD, FBLN2, FCAR, FCER2, FCGR2B, FEN1, FGA, FGF1, FGF2,
FGF4, FGF8, FGFR1, FGFR2, FGFR3, FGFR4, FLNC, FLT1, FLT3, FMO2, FN1, FOXO4, FOXP1, FREM1, FSHB, FSHR, FST, FSTL3, FXN, FXYD1, FYN, G6PC3, GABRB1, GABRB2, GABRB3,
GALNT1, GALP, GAS7, GATA1, GC, GDF15, GDNF, GFAP, GFER, GFI1B, GFM1, GGPS1, GH1, GHR, GKN1, GLE1, GLS, GLS2, GNB5, GNPDA1, GNRH1, GNRH2, GP6, GPR17, GPX2,
GRHL2, GRIA4, GRK2, GRM3, GSK3B, GSN, GSTM1, GSTT1, GUCY1B1, HAMP, HAS1, HAS2, HAS3, HAX1, HBB, HDAC3, HERC1, HEXB, HGF, HGS, HIF1A, HIF3A, HK2, HLA-DRB1, HLA-G,
HLTF, HMGA1, HMGCR, HMOX1, HNF4A, HNRNPA1, HNRNPA2B1, HNRNPAB, HNRNPK, HP, HPX, HRAS, HRH2, HS3ST5, HSP90AA1, HSP90AA2P, HSP90AB1, HSPA5, HSPB1, HTR2A, HTR2C, HTR4, ID1, IDE, IFT80,
IGF1, IKZF1, IKZF2, IL12A, IL12RB1, IL15RA, IL17A, IL1R1, IL1RAP, IL21, IL23R, IL3, IL32, IL4, IL6, IL6R, IL7, ILF3, INS, INSR, IRAK1, IRF3, ITGA2, ITGAD, ITGB1,
ITGB2, ITGB3, ITPKA, ITPR3, ITSN1, IVL, KAZN, KCNA2, KCNA4, KCNA5, KCND3, KCNH2, KCNIP2, KCNIP4, KCNMA1, KCNN3, KCNN4, KDM1A, KIF23, KIF5B, KIT, KITLG, KLC2, KLF4, KLF6,
KLK11, KLRD1, KMT2E, KPNA2, KPNB1, KRAS, KRT14, KSR2, LAMA4, LAMA5, LAMB1, LAMB2, LAMC1, LAMP2, LCK, LDHA, LEF1, LEPR, LGALS9, LIG3, LILRA2, LIMS3, LPA, LPIN1, LRP6,
LY96, MAGI1, MAP1LC3A, MAP2K1, MAP2K7, MAP3K20, MAP4, MAPK1, MAPK13, MAPK14, MAPK8, MAPK9, MAPKAPK2, MAPT, MCAM, MCL1, MCOLN3, MDM2, MECP2, MEIS1, MEST, MET, MIER1, MIIP, MILR1,
MIR130A, MIR181A1, MIR199A1, MIR208A, MIR21, MIRLET7D, MITF, MLLT10, MME, MMP1, MMP11, MMP2, MMP9, MOG, MPL, MPST, MPZ, MPZL1, MR1, MRTFA, MTUS1, MUC1, MUSK, MXI1, MYBPC3,
MYH10, MYH14, MYH2, MYH4, MYH9, MYL9, MYLK, MYO1C, NACA, NAIP, NCAM1, NCK1, NCOA1, NCOA3, NDEL1, NDST1, NEAT1, NEBL, NECTIN1, NEDD4L, NET1, NEUROG3, NEWENTRY, NF1, NF2,
NFAT5, NFATC2, NFATC3, NFIB, NFKB1, NFKB2, NFKBIA, NHERF2, NIN, NME1, NONO, NOS1, NOS2, NOS3, NOX1, NOX4, NOX5, NPHS2, NPPA, NPTN, NR0B1, NR3C1, NR4A3, NRAS, NRDC,
NRF1, NRG1, NRG3, NSD2, NTM, NTNG1, NUCLEOLIN, NUDCD1, NUDT6, NUMB, OAS1, OASL, OCLN, OGG1, OPRM1, ORMDL3, OTOF, P2RX5, P2RY2, PA2G4, PADI2, PADI3, PAEP, PAIP1, PALLD,
PANK2, PANX3, PAPSS1, PARG, PATZ1, PAX5, PAX6, PBX1, PCA3, PCBP1, PCDH15, PCNA, PCP2, PDCD1, PDCD2, PDCD4, PDCD6, PDCD6IP, PDE2A, PDE4A, PDE4B, PDGFRB, PDK2, PDLIM4, PDZD4,
PER2, PFKFB2, PFKFB3, PGR, PI4K2B, PI4KA, PIDD1, PIK3CA, PIK3CB, PIK3CD, PIK3CG, PIK3IP1, PIK3R1, PIK3R2, PIN4, PIP5K1B, PKLR, PKM, PKN1, PKN2, PKN3, PKP2, PLA2G6, PLA2G7, PLAC1,
PLAUR, PLCB2, PLCG1, PLCH1, PLD1, PLEC, PLP1, PLPPR5, PLSCR3, PML, POLRMT, PON1, POR, POSTN, POU2F1, POU2F2, POU5F1, POU5F1B, PPARA, PPARG, PPARGC1A, PPARGC1B, PPIB, PPM1D, PPP1CC,
PPP2CA, PRC1, PRG4, PRKAA2, PRKACA, PRKAG3, PRKCA, PRKCB, PRKCD, PRKCE, PRKCH, PRKCI, PRKCQ, PRKCZ, PRKD1, PRKG2, PRKN, PRL, PRLR, PRNP, PRPH, PRR4, PRSS1, PRUNE2, PSEN1,
PSIP1, PSMB7, PTBP1, PTCH1, PTEN, PTGER2, PTGER3, PTGES, PTGFR, PTGS1, PTGS2, PTH, PTHLH, PTK2, PTK2B, PTMA, PTPN18, PTPN22, PTPRC, PTPRD, PTPRE, PTPRR, PUS1, PYGM, PYHIN1,
QKI, RAB11FIP1, RAB15, RAB3B, RAB6A, RACK1, RAET1G, RAF1, RAG1, RAG2, RAPGEF3, RARA, RARB, RARG, RASSF1, RBBP6, RBM14, RBM4, RCAN1, RCE1, RCOR1, RELA, RELN, RET, RGR,
RHOD, RNU1-1, RORC, RPGR, RPGRIP1, RPS6KA3, RRBP1, RRP1B, RUNX1T1, RUNX2, RUNX3, RXFP2, RYR1, S100A3, S100A7, S100A9, S100B, SAA1, SCD5, SCN5A, SDC1, SEC31A, SELL, SELP, SEPTIN9,
SERPINB3, SERPINB4, SF3B1, SFN, SGCE, SGK1, SHC1, SHMT1, SIPA1, SIRPA, SIRT2, SLA2, SLC11A2, SLC12A4, SLC12A5, SLC12A6, SLC12A7, SLC13A2, SLC16A1, SLC22A6, SLC23A1, SLC23A2, SLC25A31, SLC25A37, SLC25A4,
SLC25A5P8, SLC26A5, SLC28A1, SLC2A5, SLC2A9, SLC30A2, SLC38A2, SLC38A3, SLC3A2, SLC4A7, SLC6A4, SLC7A1, SLC8A1, SLC8A3, SLC9A1, SLC9A5, SLC9A6, SLCO1B3, SLK, SMAD2, SMAD3, SMAD5, SMAD7, SMARCAD1, SMPD3,
SNCA, SNCAIP, SOD2, SORBS1, SOX5, SP1, SP100, SP3, SP7, SPAG11B, SPARC, SPAST, SPHK1, SPI1, SPINT1, SRC, SRD5A2, SREBF1, SREBF2, SRSF1, SRSF2, ST3GAL5, STAB2, STAR, STAT1,
STAT3, STAT4, STAT5A, STAT5B, STAU1, STING1, STK11, STT3A, STT3B, STUB1, SULT1A3, SUMO1, SUSD4, SYK, SYNE2, SYNPO2, TACR1, TACR2, TACR3, TAPBP, TBX1, TBXA2R, TBXAS1, TCF7L2, TEAD4,
TENT4A, TERF1, TFAM, TFAP2A, TFDP1, TFPI, TGFB1, TGFB2, TGFB3, TGFBR1, TGFBR2, TGFBR3, TGM2, TH, THBS1, THRA, THRB, TIMM50, TLR3, TMOD1, TMOD3, TNF, TNFRSF10A, TNFRSF11A, TNFRSF1A,
TNFRSF25, TNFSF10, TNRC6A, TOLLIP, TOP1, TOP2A, TOP2B, TOP3B, TP53, TP63, TP73, TPH2, TPM1, TPM3, TPST2, TRAF6, TRDN, TREML1, TRIM5, TRIOBP, TRPC1, TRPC5, TRPM2, TRPV5, TSHB,
TTN, TTYH1, TUBB3, TUBB4A, TWIST2, TYROBP, U2AF1L4, UGT1A1, UGT1A10, UGT1A7, UGT1A8, UGT1A9, UGT2B17, UGT2B7, UNG, USH2A, USP17L9P, USP18, USP5, USP7, VCAN, VDAC1, VEGFA, VHL, WFDC5,
WHRN, WNK1, WT1, WWP2, XPO1, YTHDC1, YWHAB, YWHAE, YY1, ZBTB16, ZBTB7A, ZC3HAV1, ZEB1, ZNF365
